regulation of epidermal growth factor receptor signaling pathway (GO:0042058)
Drosophila melanogaster, FlyEnrichr library GO Biological Process 2018

Set type: genes annotated to a Gene Ontology biological process

Genes (49):
AdamTS-B, rno, hppy, Sulf1, Vav, dlg1, Krn, spi, Vps25, tay, Socs44A, shrb, aos, rau, rho-5, mop, holn1, ed, Fak, Stam, Hrs, Gug, sl, Vps20, Vps28,
Chmp1, Ptp61F, edl, geminin, brm, rho, lsn, Pi3K92E, osa, kek1, Cbl, Vps2, scrib, Src42A, Fas2, ebi, S, Ptpmeg, sty, pum, Vps4, Socs36E, vn, Bap170
